Organism: Rattus norvegicus
Source: Rat Genome Database, Mammalian Phenotype annotations

Genes whose perturbation gives this phenotype (2):
- Bace1 (beta-secretase 1): PMID:28281673
- Fmr1 (fragile X messenger ribonucleoprotein 1): PMID:24773431

Phenotype: increased prepulse inhibition
increase in the ability of a relatively mild stimulus to suppress the response to a strong, startle-eliciting stimulus
Identifier: MP:0009141
Synonyms: increased PPI
Parent terms: is a abnormal prepulse inhibition
